Organism: Saccharomyces cerevisiae S288C
Source: Gene Ontology annotations
Aspect: biological process
Evidence codes: IEA electronic annotation

Genes annotated directly (2):
- DAL5 (allantoate permease): involved in, IEA
- SEO1 (putative permease SEO1): involved in, IEA

Further genes annotated to more specific terms (1):
- PTR2 (Ptr2p)

GO term: dipeptide transmembrane transport
The directed movement of a dipeptide across a membrane by means of some agent such as a transporter or pore. A dipeptide is a combination of two amino acids linked together by a peptide (-CO-NH-) bond.
Identifier: GO:0035442
Synonyms: dipeptide membrane transport
Parent terms: is a oligopeptide transmembrane transport; is a dipeptide transport
Child terms with annotated genes: dipeptide import across plasma membrane (1)
